microRNA set: SLC4A4
Species: Homo sapiens
Database: miEAA, NPInter mature

microRNAs (5):
hsa-miR-25-3p, hsa-miR-32-3p, hsa-miR-367-3p, hsa-miR-92a-1-5p, hsa-miR-92b-3p
